Organism: Canis lupus familiaris
Source: Gene Ontology annotations
Aspect: molecular function
Evidence codes: IBA biological aspect of ancestor; IEA electronic annotation

Genes annotated directly (1):
- TKT (transketolase): enables, IBA; IEA

Genes annotated directly: enables, IEA (6):
HACL1, TKTL1, OGDH, DHTKD1, HACL2, OGDHL

GO term: thiamine pyrophosphate binding
Binding to thiamine pyrophosphate, the diphosphoric ester of thiamine. Acts as a coenzyme of several (de)carboxylases, transketolases, and alpha-oxoacid dehydrogenases.
Identifier: GO:0030976
Synonyms: aneurine pyrophosphate binding; cocarboxylase binding; diphosphothiamin binding; thiamin pyrophosphate binding; TPP binding
Parent terms: is a vitamin binding; is a anion binding; is a cation binding; is a quaternary ammonium group binding; is a heterocyclic compound binding; is a sulfur compound binding
